Familial Dysalbuminemic Hyperthyroxinemia
Rattus norvegicus, Rat Genome Database disease ontology annotations

An inherited autosomal dominant trait characterized by abnormally elevated levels of total serum THYROXINE; (T4) in euthyroid patients with abnormal SERUM ALBUMIN that binds T4 with enhanced affinity. The serum levels of free T4, free T3, and TSH are normal. It is one of several T4 abnormalities produced by non-thyroid disorder. This condition is due to mutations of the ALB gene on CHROMOSOME 4.

Identifier: DOID:9001986
Synonyms: dysalbuminemic hyperthyroxinemia; euthyroid hyperthyroxinemia 1; FDAH; FDH
Parent terms: is a hyperthyroxinemia; is a genetic disease
Evidence codes: ISO sequence orthology

Genes annotated directly (1):
- Alb (albumin): ISO from OMIM; ISO from ClinVar PMID:15251607; ISO PMID:3129213; 1 more | severity, ISO PMID:19844712
